Galactosemia
Homo sapiens, Enrichr library Jensen DISEASES

Set type: genes associated with a disease
Resource: http://diseases.jensenlab.org/

Genes (19):
ACADM, AKR1B1, ALDOB, ALG2, CLC, DIAPH2, GALE, GALK1, GALT, GBGT1, GDF9, PMM2, RIC1, SLC25A13, SLC2A2, TAF1A, TAPT1, UGP2, WDR87
